Set: chronic kidney failure
Species: Homo sapiens
Database: Harmonizome dataset DISEASES Text-mining Gene-Disease Association Evidence Scores
Set type: disease
Association: gene-disease associations from automated text-mining of biomedical literature
Measurement: association by text-mining

Genes (502):
ALB CRH ACE PTH POMC CRHR1 LRSAM1 CRP EPO UCN AGXT FBXL20 INS PKD1 TF CRHR2 CABIN1 REN UCN2 PKD1P6 FGF23 NPHS2 NPHP1 B2M NPS
TGFB1 ALPL ALPG ALPP CST3 NPY CRHBP TNNT2 IL6 AVP MYH9 COL4A5 COL4A3 FTH1 CD79A FTL NPHS1 AHSG NPHP4 UMOD APOL1 COL4A4 LEP TRH AGT
APOB KNTC1 UCN3 NPPA FN1 GLA LPA KL GNRH1 TTR NOS3 IGF1 CFH GHRL IL1B CYCS NPHP3 MPV17 TNF ACTN4 WT1 CORT FOS HLA-C CNDP1
ATP2C1 LCN2 GHRH CTNS CCN2 CD4 CD46 SERPINE1 NR3C1 AGTR1 ELMO1 MPO SST CLDN16 ETV3 CCL2 SPP1 BMP7 TNNI3 PRL MTHFR MGP LYZ VDR SOD2
INVS SHD EDN1 CASR NR3C2 GPX1 GPX5 GPX4 MGAM UTS2 MCTP2 APOA1 CAT COG2 ESPN PDYN PKHD1 RANBP3 PON1 ICAM1 MTOR IGFBP3 PRTN3 PKD2 TNFRSF11B
CYGB NBPF15 BGLAP VWF RLN3 NTS NBPF9 ADIPOQ HAMP FGD1 INF2 LCAT F3 TRPC6 CUBN KNG1 IGFBP1 F2 NLE1 IL1A PRKRIP1 LRP2 TAC1 IL1RN ABO
PAX2 CALCA CFHR1 FRMD3 APPL1 GRHPR GAST MMD CCK HLA-A CDKN2A SERPINC1 BDKRB2 PNOC GRP GAL PLG VCAM1 AKR1B1 ERAS OPTN HMGCR SDHD CNDP2 SLC6A16
SLC6A17 UPK3A TH ADAMTS13 SKOR1 GCG GNB3 CD2AP DECR1 MMAA APOE GOT2 THBD IL10 COL4A6 CCR5 PER1 NPPB SMAD2 CFHR5 SERPINF2 HPR PLAT HCRT BDKRB1
VEGFA EDA C5AR1 HP PLA2R1 MLX HBA2 ENPP1 APOC3 SLC13A4 ANKS3 SCAP PLA2G1B IFT88 SHROOM3 CR1 VIP BTBD9 FCF1 IDH2 EPOR C1QTNF8 APCS CALM3 ANXA5
DNAH8 ILK C1QTNF9B PER2 RETN IL2RA RBP4 ITGA2B MMS19 DHX35 ANXA7 IDH1 MEA1 LIG3 DCTN5 STOM CFD CALM2 PPIG CDH16 CALM1 ACP3 TIMP1 AVPR2 CPN1
PNMT TINAG PAM GPHB5 IL2 GRK3 ADM PRKD3 ACTL7B GHSR HNF1B DCLK3 AQP1 TPD52L1 CD68 THY1 DPP4 MEFV RBMS2 GOT1 HBA1 ANXA9 ATP6AP2 MIB2 UPK1A
RBM43 OFD1 SAA1 ATP5PF UCP2 SYNPO CASKIN1 MME SELE SMAD3 PPAN PROS1 MLN PYY ELMO2 CASP3 HAVCR1 MAP2K5 SELP ALAD CDH1 ORC3 MYO7B TFRC AMACR
IGFBP2 PCSK2 UNC13B HTR1A TNS2 GON4L PRLH CYP3A4 SERPINA6 AGTR2 C5 HSD11B2 MMP9 IGSF5 CFB IBSP HSFX2 FGF1 HSFX1 GHR TMEM38A SDCCAG8 SFI1 CFI MYO1E
ADCYAP1 SOX12 SREBF2 HTN3 AFF3 AQP2 PPARG SCAMP3 DLL1 C1QTNF1 FEV CREB1 MMP2 PITRM1 ACTL7A XPO4 SLC6A7 CD34 GLP1R DXO LRIG2 SGK1 SLC7A7 COX5A SP6
SLCO1B1 COQ8B ZBTB40 ACE2 PRODH HMOX1 DEGS2 PLCE1 IQCB1 SLC6A18 CRPPA SLC9A8 EDN2 RAB26 IL18 SARS1 KRT7 CCN3 HGS NCR3 PCNA APOL3 ALG13 CLDN19 TMPO
SF3B3 THTPA SERPINB7 TAP1 F8 CEP135 CLCN5 NEK8 DBH ADD1 GC ROBO2 RAB34 C1QTNF9 PDZRN3 TFE3 CXCL8 LPL BMP2 FGF2 PPP1R1C PTGS2 HDAC4 FJX1 AKT1
GFRA3 MB COL1A2 CHGA SLC6A9 GNAT3 AGER SLC6A5 SLC6A12 FBXO17 REG1A PAQR7 TNFRSF21 SMPDL3B CD40LG STK10 TRAF7 ANKS6 PTH2 IFT140 EGF CDH22 GSR SLC7A2 ST8SIA2
FMN1 RUNX2 CYP11B2 CMA1 CARS1 KLK1 THBS1 CD1C SEMA6D APOH TGM4 IGFBP5 RGMA FOXP3 F2RL3 GSTT1 GSTT4 CYBA LEPR GSTA1 SLC12A5 TKT GH1 ST3GAL2 RAPGEF1
APRT RAP1B APOC1 SCGB1A1 TMEM245 F5 IGFBP6 PTH2R CEBPZ LBP GFER CCR2 CARTPT SLC13A3 COQ6 ANG HSP90AA1 UBE2Q2 ERI1 GET4 C4A USF2 PACS1 SLC6A13 PDSS1
SLC8A1 GPI SLC22A2 SDK1 SORBS2 KIF3A ARL6IP5 PF4 RAB28 COG4 DAND5 IGLV1-36 NOVA2 GREM2 DDAH2 HIF3A CD14 NPY2R COX6C RAI14 PARVA GSTM1 CFHR2 HBE1 PTH1R
OCRL APOL2
